Set: ESRRA
Species: Homo sapiens
Database: Harmonizome dataset Pathway Commons Protein-Protein Interactions
Description: estrogen-related receptor alpha. The protein encoded by this gene is a nuclear receptor that is closely related to the estrogen receptor. This protein acts as a site-specific transcription regulator and has been also shown to interact with estrogen and the transcripton factor TFIIB by direct protein-protein contact. The binding and regulatory activities of this protein have been demonstrated in the regulation of a variety of genes including lactoferrin, osteopontin, medium-chain acyl coenzyme A dehydrogenase (MCAD) and thyroid hormone receptor genes. A processed pseudogene of ESRRA is located on chromosome 13q12.1. Alternatively spliced transcript variants have been found for this gene. [provided by RefSeq, Sep 2013] (NCBI Entrez Gene Database, 2101)
Link: http://www.ncbi.nlm.nih.gov/gene/2101
Set type: interacting protein
Association: protein-protein associations from low-throughput or high-throughput protein-protein interaction data
Measurement: association by data aggregation

Genes (122):
- NRIP1 (nuclear receptor interacting protein 1)
- TFCP2L1 (transcription factor CP2 like 1)
- ATXN1 (ataxin 1)
- HIF1A (hypoxia inducible factor 1 subunit alpha)
- KAT2A (lysine acetyltransferase 2A)
- MBD2 (methyl-CpG binding domain protein 2)
- HMGB3 (high mobility group box 3)
- FUS (FUS DNA/RNA binding protein)
- SRC (SRC proto-oncogene, non-receptor tyrosine kinase)
- NAV3 (neuron navigator 3)
- SP1 (Sp1 transcription factor)
- MTCL3 (MTCL family member 3)
- PCNA (proliferating cell nuclear antigen)
- UHRF2 (ubiquitin like with PHD and ring finger domains 2)
- CHRAC1 (chromatin accessibility complex subunit 1)
- ADH5 (alcohol dehydrogenase 5 (class III), chi polypeptide)
- RAD50 (RAD50 double strand break repair protein)
- HDAC2 (histone deacetylase 2)
- CKAP5 (cytoskeleton associated protein 5)
- NFIA (nuclear factor I A)
- GTF2B (general transcription factor IIB)
- NR2F2 (nuclear receptor subfamily 2 group F member 2)
- UBP1 (upstream binding protein 1)
- MDM2 (MDM2 proto-oncogene)
- YEATS2 (YEATS domain containing 2)
- PRDM16 (PR/SET domain 16)
- NCOA1 (nuclear receptor coactivator 1)
- RAN (RAN, member RAS oncogene family)
- ZZZ3 (zinc finger ZZ-type containing 3)
- DPF3 (double PHD fingers 3)
- DNTTIP1 (deoxynucleotidyltransferase terminal interacting protein 1)
- MTA3 (metastasis associated 1 family member 3)
- BRD7 (bromodomain containing 7)
- C2CD5 (C2 calcium dependent domain containing 5)
- KAT8 (lysine acetyltransferase 8)
- USF2 (upstream transcription factor 2, c-fos interacting)
- WIZ (WIZ zinc finger)
- DUT (deoxyuridine triphosphatase)
- ESR1 (estrogen receptor 1)
- INO80E (INO80 complex subunit E)
- TTF2 (transcription termination factor 2)
- ARID2 (AT-rich interaction domain 2)
- KDM3B (lysine demethylase 3B)
- NR0B1 (nuclear receptor subfamily 0 group B member 1)
- IPO13 (importin 13)
- CLOCK (clock circadian regulator)
- TERF2IP (TERF2 interacting protein)
- TRRAP (transformation/transcription domain associated protein)
- NR2F6 (nuclear receptor subfamily 2 group F member 6)
- MDC1 (mediator of DNA damage checkpoint 1)
- PROX1 (prospero homeobox 1)
- PPARGC1A (PPARG coactivator 1 alpha)
- ZBTB7B (zinc finger and BTB domain containing 7B)
- NFATC2 (nuclear factor of activated T cells 2)
- EIF3I (eukaryotic translation initiation factor 3 subunit I)
- SMARCD3 (SWI/SNF related BAF chromatin remodeling complex subunit D3)
- BTAF1 (B-TFIID TATA-box binding protein associated factor 1)
- TFAP4 (transcription factor AP-4)
- EHMT2 (euchromatic histone lysine methyltransferase 2)
- PIAS4 (protein inhibitor of activated STAT 4)
- UBC (ubiquitin C)
- EXOSC6 (exosome component 6)
- HMGB2 (high mobility group box 2)
- ZBTB7A (zinc finger and BTB domain containing 7A)
- MACF1 (microtubule actin crosslinking factor 1)
- NCOA3 (nuclear receptor coactivator 3)
- SPICE1 (spindle and centriole associated protein 1)
- DDX39B (DExD-box helicase 39B)
- LYST (lysosomal trafficking regulator)
- SMARCC2 (SWI/SNF related BAF chromatin remodeling complex subunit C2)
- MAP2K5 (mitogen-activated protein kinase kinase 5)
- ZNF606 (zinc finger protein 606)
- CTBP1 (C-terminal binding protein 1)
- HDAC8 (histone deacetylase 8)
- SMARCE1 (SWI/SNF related BAF chromatin remodeling complex subunit E1)
- CABIN1 (calcineurin binding protein 1)
- DPF1 (double PHD fingers 1)
- TERF2 (telomeric repeat binding factor 2)
- ZNF335 (zinc finger protein 335)
- APEX1 (apurinic/apyrimidinic endodeoxyribonuclease 1)
- SAP130 (Sin3A associated protein 130)
- ESRRG (estrogen related receptor gamma)
- PNRC2 (proline rich nuclear receptor coactivator 2)
- SUMO2 (small ubiquitin like modifier 2)
- ARID1A (AT-rich interaction domain 1A)
- PRKN (parkin RBR E3 ubiquitin protein ligase)
- PSMC5 (proteasome 26S subunit, ATPase 5)
- PARP2 (poly(ADP-ribose) polymerase 2)
- NXF1 (nuclear RNA export factor 1)
- EHMT1 (euchromatic histone lysine methyltransferase 1)
- MIDEAS (mitotic deacetylase associated SANT domain protein)
- SMARCB1 (SWI/SNF related BAF chromatin remodeling complex subunit B1)
- ZNF462 (zinc finger protein 462)
- HDAC1 (histone deacetylase 1)
- HMGB1 (high mobility group box 1)
- SP3 (Sp3 transcription factor)
- TNNI2 (troponin I2, fast skeletal type)
- NR0B2 (nuclear receptor subfamily 0 group B member 2)
- SIRT1 (sirtuin 1)
- PPP6R3 (protein phosphatase 6 regulatory subunit 3)
- POLE2 (DNA polymerase epsilon 2, accessory subunit)
- TOPBP1 (DNA topoisomerase II binding protein 1)
- HPF1 (histone PARylation factor 1)
- GTF2I (general transcription factor IIi)
- SIN3B (SIN3 transcription regulator family member B)
- NGEF (neuronal guanine nucleotide exchange factor)
- VRK1 (VRK serine/threonine kinase 1)
- NSD1 (nuclear receptor binding SET domain protein 1)
- S100A8 (S100 calcium binding protein A8)
- TFCP2 (transcription factor CP2)
- DPF2 (double PHD fingers 2)
- PKNOX1 (PBX/knotted 1 homeobox 1)
- BRCA1 (BRCA1 DNA repair associated)
- THYN1 (thymocyte nuclear protein 1)
- PRKCD (protein kinase C delta)
- NFIC (nuclear factor I C)
- NR2F1 (nuclear receptor subfamily 2 group F member 1)
- NRF1 (nuclear respiratory factor 1)
- ZHX3 (zinc fingers and homeoboxes 3)
- KAT2B (lysine acetyltransferase 2B)
- CTCF (CCCTC-binding factor)
- WDR36 (WD repeat domain 36)
